# GOBP_COMPLEMENT_ACTIVATION_ALTERNATIVE_PATHWAY

Organism: Homo sapiens
Source: MSigDB 2026.2.Hs, GO biological process

complement activation, alternative pathway

Members (15):
C5, CFD, C3, VSIG4, CFH, MIR520B, CFHR5, CR2, SUSD4, MASP1, CFI, MIR520E, CFP, CR1, CFB

Exact source: GO:0006957
